Disease: Renal tubular acidosis
Species: Homo sapiens
Database: DisGeNET, curated associations
UMLS: C0001126
Class: Disease or Syndrome

Associated genes (4):
- SLC4A1 (solute carrier family 4 member 1 (Diego blood group)): score 0.69; CTD; 2 papers
- SLC4A4 (solute carrier family 4 member 4): score 0.54; CTD; 1 papers
- SLC12A3 (solute carrier family 12 member 3): score 0.40; GENOMICS_ENGLAND; 1 papers
- FOXI1 (forkhead box I1): score 0.30; GENOMICS_ENGLAND; 1 papers
